# ventral enclosure variant

Organism: Caenorhabditis elegans
Source: WormBase phenotype annotations

Any variation in the process that regulates the migration of ventral epidermal cells toward the ventral midline (to encase underlying cells in an epithelial monolayer) in developing embryos compared to control.

Genes whose perturbation gives this phenotype (36):
- abi-1 (SH3 domain-containing protein): (RNAi) WBPaper00032282
- abtm-1 (ABC transmembrane type-1 domain-containing protein;Iron-sulfur clusters transporter ABCB7, mitochondrial): (RNAi) WBPaper00038292
- aph-1 (Gamma-secretase subunit aph-1): (allele) WBPaper00005082; (allele) WBPaper00005374
- apx-1 (Anterior pharynx in excess protein 1;Delta-like protein;EGF-like domain-containing protein): (allele) WBPaper00001930
- arx-2 (Actin-related protein 2): (RNAi) WBPaper00032282
- arx-6 (putative actin-related protein 2/3 complex subunit 4): (RNAi) WBPaper00032282
- arx-7 (Actin-related protein 2/3 complex subunit 5): (RNAi) WBPaper00032282
- bus-8B (Alpha-1,3/1,6-mannosyltransferase ALG2): (allele) WBPaper00031667
- cdc-73 (Cell division cycle protein 73): (RNAi) WBPaper00045133
- ctr-9 (RNA polymerase-associated protein CTR9): (RNAi) WBPaper00045133
- cyk-4 (Rac GTPase-activating protein 1): (allele) WBPaper00024189
- dhc-1 (Dynein heavy chain, cytoplasmic): (allele) WBPaper00024189
- F12F6.20 (ncRNA): (allele) WBPaper00031153
- frk-1 (Fer-related kinase 1): (RNAi) WBPaper00037107
- gex-2 (Cytoplasmic FMR1-interacting protein homolog): (RNAi) WBPaper00032282
- gex-3 (Membrane-associated protein gex-3): (RNAi) WBPaper00032282
- glp-1 (glp-1/Notch intracellular domain): (allele) WBPaper00001930
- hmp-1 (Alpha-catenin-like protein hmp-1;Vinculin): (RNAi) WBPaper00005969; (RNAi) WBPaper00003749
- hmp-2 (Armadillo/beta-catenin-like repeat protein;Beta-catenin-like protein hmp-2): (RNAi) WBPaper00005969; (RNAi) WBPaper00003749
- hmr-1 (Cadherin-related hmr-1): (RNAi) WBPaper00003749
- leo-1 (RNA polymerase-associated protein LEO1): (RNAi) WBPaper00045133
- mig-5 (Segment polarity protein dishevelled homolog mig-5): (allele) WBPaper00028396; (RNAi) WBPaper00033015
- nhr-60 (Nuclear hormone receptor family member nhr-60): (RNAi) WBPaper00030774
- pafo-1 (RNA polymerase II-associated factor 1 homolog): (RNAi) WBPaper00045133
- pen-2 (Gamma-secretase subunit pen-2): (allele) WBPaper00005374
- pop-1 (Protein pop-1): (allele) WBPaper00002330
- pst-1 (Adenosine 3'-phospho 5'-phosphosulfate transporter 1): (allele) WBPaper00036358
- rib-1 (Exostosin-1 homolog): (allele) WBPaper00029050; (allele) WBPaper00031153
- rib-2 (Exostosin-like-3 homolog): (allele) WBPaper00029050
- rtfo-1 (RNA polymerase-associated protein RTF1 homolog): (RNAi) WBPaper00045133
- src-1 (Tyrosine protein-kinase src-1): (RNAi) WBPaper00065557
- vab-1 (Ephrin receptor 1): (allele) WBPaper00031951
- vab-23 (C4H2-type domain-containing protein): (allele) WBPaper00035263
- vpr-1 (Major sperm protein): (allele) WBPaper00031951
- Y52B11A.11 (DE-cadherin-like Ig-like domain-containing protein): (RNAi) WBPaper00003749
- zen-4 (Kinesin-like protein): (allele) WBPaper00024189

Further genes annotated to more specific terms (38):
let-413, C28A5.t2, gapr-1, rho-1, neg-1, mex-5, wsp-1, wve-1, die-1, cdk-1, mex-3, ect-2, ceh-43, arx-3, vab-19, apr-1, pal-1, lin-26, let-4, hda-1, Y71F9AL.6, dsh-2, ani-1, elt-1, mab-20,
mom-2, mlc-4, ulp-2, nmy-2, aps-1, hlh-14, let-19, unc-3, let-502, arx-5, arx-1, arx-4, lag-1

Identifier: WBPhenotype:0001566
Parent terms: is a embryonic development variant
Child terms with annotated genes: ventral closure defective (47); anterior enclosure defective (16)
